Organism: Homo sapiens
Source: Enrichr library CellMarker Augmented 2021
Set type: marker genes of a cell type
Resource: http://biocc.hrbmu.edu.cn/CellMarker/

Genes (100):
PTPRD, GAL3ST3, ERC2, CLVS2, PTN, ST8SIA3, SEMA5B, PTPN5, ZIC3, CCKBR, PHF21B, DPYSL5, FAT3, ADCYAP1R1, TRIM2, LINGO1, SNAP91, TUBB2B, ADGRL3, PURG, NKAIN1, FBN3, MARK1, FABP7, GAP43,
SOX3, CNTFR, CSRNP3, CRABP1, MEGF10, ADGRV1, SYT4, CCDC177, GPM6B, VAT1L, NLGN4X, ST8SIA2, BRINP1, PCDH8, IGDCC3, ZNF423, TMEM151B, TMEM35A, KIF1A, SYT6, RGS8, NCAN, SHISA6, NLGN1, CRMP1,
ZDHHC22, VANGL2, MSI1, NUDT10, FZD3, PCDH19, PLPPR5, EFNB3, PCDHA11, MAP6, TCEAL5, TMEM200C, CACNG7, SLC35F1, TCEAL2, MAPK4, TCEAL7, DCX, TMEM132B, NRXN1, DCLK1, PTPRZ1, KCNQ2, SALL3, ASTN1,
RND2, ABI2, HCN4, GRID2, LRRC3B, SOX2, CTNND2, EPHA7, CBLN1, OTX2, STOX2, TAGLN3, UNC5D, ID4, ANK2, IL17RD, OPCML, MAGEL2, MAPK10, WNK3, ZNF663P, PAK5, PLP1, SOX21, CAMKV

Gene set: Neural cell:Embryoid Body
